Disease: Weissenbacher-Zweymuller syndrome
Species: Homo sapiens
Database: Rat Genome Database disease ontology annotations
Description: An osteochondrodysplasia that results in shortened long bones and distinct facial abnormalities.
Identifier: DOID:4258
Synonyms: cleft palate 1; glossoptosis, micrognathia, and cleft palate; Piere-Robin syndrome; Pierre Robin's Sequence; Pierre Robin malformation; Pierre Robin Sequence
Parent terms: is a syndrome; is a osteochondrodysplasia; is a Jaw Abnormalities
Child terms with annotated genes: Carey-Fineman-Ziter syndrome (2); otospondylomegaepiphyseal dysplasia, autosomal dominant (2); Catel Manzke syndrome (2); TARP syndrome (1); Richieri Costa-Pereira Syndrome (1); Braddock Carey Syndrome (1)
Evidence codes: EXP inferred from experiment; IAGP association of genotype and phenotype; ISO sequence orthology; ISS sequence or structural similarity

Genes annotated directly (7):
- EBF3 (EBF transcription factor 3): IAGP from ClinVar PMID:25741868
- POLR1A (RNA polymerase I subunit A): IAGP from ClinVar PMID:25741868
- COL11A2 (collagen type XI alpha 2 chain): IAGP from ClinVar PMID:25741868
- DLX6 (distal-less homeobox 6): ISO from OMIA PMID:24699068
- SNRPB (small nuclear ribonucleoprotein polypeptides B and B1): IAGP from ClinVar
- AUTS2 (activator of transcription and developmental regulator AUTS2): IAGP from ClinVar
- SOX9 (SRY-box transcription factor 9): EXP from CTD PMID:19234473

Genes annotated directly: ISS from MouseDO (4):
- ACVR2A (activin A receptor type 2A)
- MAPK1 (mitogen-activated protein kinase 1)
- SOX11 (SRY-box transcription factor 11)
- TFRC (transferrin receptor)

Further genes annotated to more specific terms (8):
- COL2A1 (collagen type II alpha 1 chain)
- KYNU (kynureninase)
- MYMK (myomaker, myoblast fusion factor)
- MYMX (myomixer, myoblast fusion factor)
- TGDS (TDP-glucose 4,6-dehydratase)
- KIF15 (kinesin family member 15)
- RBM10 (RNA binding motif protein 10)
- EIF4A3 (eukaryotic translation initiation factor 4A3)
